# Anti-neuromuscular Junction acetylcholine receptor antibody positivity

Organism: Homo sapiens
Source: Human Phenotype Ontology gene annotations

The presence of autoantibodies (immunoglobulins) in the blood circulation that react against neuromuscular junction acetylcholine receptors.

Genes with this phenotype in their diseases (2):
- PLEC (plectin): Plectin-related limb-girdle muscular dystrophy R17 (ORPHA:254361)
- SCN4A (sodium voltage-gated channel alpha subunit 4): congenital myasthenic syndrome 16 (OMIM:614198, 1/2)

Genes in whose patients this phenotype was looked for and not seen (11):
- CHAT (choline O-acetyltransferase): congenital myasthenic syndrome 6 (OMIM:254210, 0/5)
- COLQ (collagen like tail subunit of asymmetric acetylcholinesterase): congenital myasthenic syndrome 5 (OMIM:603034, 0/12)
- DOK7 (docking protein 7): congenital myasthenic syndrome 10 (OMIM:254300, 0/19)
- MUSK (muscle associated receptor tyrosine kinase): congenital myasthenic syndrome 9 (OMIM:616325, 0/3)
- RAPSN (receptor associated protein of the synapse): congenital myasthenic syndrome 11 (OMIM:616326, 0/4)
- ALG14 (ALG14 UDP-N-acetylglucosaminyltransferase subunit): congenital myasthenic syndrome 15 (OMIM:616227, 0/2)
- PREPL (prolyl endopeptidase like): myasthenic syndrome, congenital, 22 (OMIM:616224, 0/1)
- CHRND (cholinergic receptor nicotinic delta subunit): congenital myasthenic syndrome 3C (OMIM:616323, 0/1)
- CHRNB1 (cholinergic receptor nicotinic beta 1 subunit): congenital myasthenic syndrome 2C (OMIM:616314, 0/1); congenital myasthenic syndrome 2A (OMIM:616313, 0/2)
- CHRNE (cholinergic receptor nicotinic epsilon subunit): congenital myasthenic syndrome 4B (OMIM:616324, 0/4)
- CHRNA1 (cholinergic receptor nicotinic alpha 1 subunit): myasthenic syndrome, congenital, 1A, slow-channel (OMIM:601462, 0/4); myasthenic syndrome, congenital, 1B, fast-channel (OMIM:608930, 0/2)

Identifier: HP:0030208
Synonyms: Acetylcholine receptor antibody positivity; Anti-AChR antibody positivity
Parent terms: is a Anti-acetylcholine receptor antibody positivity
